Organism: Homo sapiens
Source: ChEA3 tissue library, breast
Content: genes co-expressed with the factor in samples of this tissue

Co-expressed genes (300):
LRRTM4, RP5-1063M23.3, TMEM236, OPRD1, DNAH9, PRDM7, HYKK, TMCO5A, RP11-74M13.4, CEP89, PEX26, WTAPP1, SCN11A, RP11-169L17.3, RP11-111M22.2, LINC02898, GALR1, CYB5R5, XKR4, DPY19L2P2, DRAXIN, CC2D2B, TOGARAM2, ZNF383, HLA-L,
FAM181B, HECW1, CHST6, RP11-455G16.1, CCL16, CTD-2311M21.2, MCF2L2, CHRNB4, RP11-58E21.1, FGF13, RP11-646I6.3, EYS, GRAMD4P3, ROCK1P1, CYB5R4, GADL1, OLA1P3, UTS2B, ACBD7, AC008072.1, UNC80, BEAN1, DNAH2, ZNF347, ZKSCAN3,
LYRM4, BTBD19, HYAL4, ZNF667, OR7D2, CYP3A5, SMIM8, NMNAT1, KSR2, ADGB, SLFN12L, OR2A9P, GLIPR1L2, RP11-307A17.2, ZNF850, RASEF, RPL21P135, ZFPM2, KLRD1, CFAP221, MTO1, CCDC125, ZNF829, C4BPB, ZNF568,
TMC2, PTPN5, TCF23, ALG11, CROCCP3, BEST3, AP4S1, LRRC37A9P, ZNF583, CRYBB2P1, ZNF519, ZNF461, RP5-1000K24.2, SLC4A5, DCDC1, NPFFR1, TTC34, CCDC30, CAPS2, PATE4, SENP8, ZNF670-ZNF695, ACOT11, INO80C, CA5A,
GSG1, ZNF471, TPH2, PRKG2, SLC36A2, ZNF225, RP11-10O17.1, SEPTIN14, PPP5D1P, LRRC57, ZNF713, RIMS2, ZNF665, STK33, SMIM31, GABRB3, PLCXD1, SPN, METTL8, MYLK4, RP11-365F18.3, MRPS5, MTRFR, CFAP69, CCDC38,
LRRC36, ASPA, ASB18, DUX4L19, KLHL33, SULT1C5P, BCO2, TRMT9B, HCN1, THAP6, SEC14L6, HRH4, SYT16, AKIP1, PKD1L2, CTD-2557P19.4, ZNF8, MED9, RP11-308D16.2, LRMDA, RILPL2, ZNF445, GYG2P1, NICN1, KIR3DX1,
XKR9, SLC2A5, LINC00680, REXO1L12P, OR7E94P, FFAR4, CHRNA7, DHODH, ZNF562, SLC35E3, AL023806.1, SAG, CCDC122, CTD-2554C21.2, LDHAL6CP, SNX29P2, ATP10B, ZNF549, TCEANC2, AC016712.1, ZNF716, C8orf34, WDPCP, SLC13A5, RP11-153M7.3,
C2orf92, ZNF439, ZNF506, CACNB4, ATP1B4, AC073551.1, CECR7, PCDHA4, SPATA6L, KIAA2012, ABRAXAS1, ZNF345, ZNF793, RGR, ACSM2B, RP11-364B6.2, RP11-484L7.2, SCN3B, LYRM7, CTB-134H23.3, ASB3, CACNG8, ZBTB8B, CLNK, AC097374.2,
ZNF835, RFTN2, ZFR2, ZNF483, PLA2G4C, WTIP, CDH7, C2orf81, MYLK3, DNAI4, RPS6KA5, AICDA, KIF6, FBXL2, BCL2L14, TRIM68, DELEC1, ZNF826P, DLEU1, C4orf36, ADCY2, RDH16, TSSC2, UNC13C, CCDC169,
ZNF891, IGFL4, MORN3, GTF2IP7, DNAL1, KCNV1, TMEM212, NANOG, CHST12, RP11-17M15.2, APOL4, CSPG4P12, ZNF554, ZNF774, ADAM3A, GJD4, RAD9B, ZNF215, HSD17B2, FAM221A, ATP6V0A2, ZNF844, EPPIN, SNIP1, WDR31,
FAM47E, CABYRP1, ALG9, HTN1, MTCO1P25, SLC9A7P1, CTC-394G3.2, MOGAT3, CA14, RP11-44D5.1, SALL1P1, AC008132.13, MESTP3, ZNF154, KRT17P4, FRMPD1, AGBL1, DACT3, MTATP6P9, DCC, ANKRD36BP2, OR4F14P, PEAK1, EFCAB11, FAM153B,
AC025335.1, RP11-44F14.1, ZNF843, RAD51D, RNF125, ZFP14, PSPN, SLC14A2, ZNF674, ARL17B, MAST1, METTL2B, KATNAL2, RP11-2I17.1, GPR82, SULT1C2, RP11-749H20.3, ZNF556, CLN5, ATP1A4, NIBAN3, TMEM182, AC156455.2, ZNF765, SLC27A5

Transcription factor: ZNF470 (zinc finger protein 470)
